Elevated expression in Myosatellite cells (cell type)
Homo sapiens, Human Protein Atlas

Genes (241):
- ABCA8: (cell type enhanced, 457.8 nCPM)
- ABI3BP: (cell type enhanced, 200.9 nCPM)
- ACTA1: (cell type enhanced, 137.4 nCPM)
- ACVRL1: (cell type enhanced, 27.7 nCPM)
- ADAMTS10 (ADAM metallopeptidase with thrombospondin type 1 motif 10): (cell type enhanced, 185.6 nCPM)
- ADAMTS14: (cell type enhanced, 23.7 nCPM)
- ADAMTS15: (cell type enhanced, 47.6 nCPM)
- ADAMTS5 (ADAM metallopeptidase with thrombospondin type 1 motif 5): (cell type enhanced, 111.4 nCPM)
- ADAMTS7: (cell type enhanced, 15.8 nCPM)
- ADAMTS8: (cell type enhanced, 19.1 nCPM)
- ADARB1: (cell type enhanced, 214.9 nCPM)
- ADCY7: (cell type enhanced, 61.6 nCPM)
- AKR1B15 (aldo-keto reductase family 1 member B15): (cell type enhanced, 8.0 nCPM)
- ALX4: (cell type enhanced, 17.0 nCPM)
- ANTXR1: (cell type enhanced, 391.5 nCPM)
- ARPIN-AP3S2: (cell type enhanced, 1.4 nCPM)
- ASB5: (cell type enhanced, 133.2 nCPM)
- ATOH8: (cell type enhanced, 74.1 nCPM)
- BEST3: (cell type enhanced, 141.8 nCPM)
- C1orf167: (cell type enhanced, 28.3 nCPM)
- C1QTNF2: (cell type enhanced, 8.5 nCPM)
- C3orf49: (cell type enhanced, 16.6 nCPM)
- CADM2: (cell type enhanced, 3326.0 nCPM)
- CALCR: (cell type enhanced, 661.1 nCPM)
- CAV3: (cell type enhanced, 19.0 nCPM)
- CCDC195: (cell type enhanced, 2.6 nCPM)
- CCN5: (cell type enhanced, 58.4 nCPM)
- CDH13: (cell type enhanced, 612.5 nCPM)
- CDH15 (cadherin 15): (group enriched, 82.8 nCPM)
- CDH4: (cell type enhanced, 569.7 nCPM)
- CDK8: (cell type enhanced, 477.5 nCPM)
- CHN1: (cell type enhanced, 314.7 nCPM)
- CHRNA1: (group enriched, 166.5 nCPM)
- CHRNB1: (cell type enhanced, 2.6 nCPM)
- CHRND: (group enriched, 5.6 nCPM)
- CHST7: (cell type enhanced, 59.3 nCPM)
- CLCN5 (Cl-/H+ antiporter 5): (cell type enhanced, 714.4 nCPM)
- CLMP (CXADR like cell adhesion molecule): (cell type enhanced, 234.0 nCPM)
- COL5A1: (cell type enhanced, 174.3 nCPM)
- COL5A2: (cell type enhanced, 307.1 nCPM)
- CORO6: (cell type enhanced, 33.9 nCPM)
- CSF3: (cell type enhanced, 71.7 nCPM)
- DAG1: (cell type enhanced, 229.0 nCPM)
- DEFB109B: (cell type enhanced, 1.0 nCPM)
- DKK2: (cell type enhanced, 27.4 nCPM)
- DMRT2: (cell type enhanced, 31.5 nCPM)
- DMRT3 (doublesex and mab-3 related transcription factor 3): (cell type enhanced, 5.7 nCPM)
- DUXB: (cell type enhanced, 4.2 nCPM)
- EBF3: (cell type enhanced, 175.2 nCPM)
- ECM2: (cell type enhanced, 78.7 nCPM)
- EGFR: (cell type enhanced, 789.2 nCPM)
- ELL2: (cell type enhanced, 1257.0 nCPM)
- ELOVL3: (cell type enhanced, 2.3 nCPM)
- EMID1: (cell type enhanced, 47.8 nCPM)
- EN1: (cell type enhanced, 8.1 nCPM)
- ENPP5: (cell type enhanced, 82.4 nCPM)
- ENSG00000239395: (cell type enhanced, 1.0 nCPM)
- ENSG00000258311: (cell type enhanced, 2.1 nCPM)
- ENSG00000267001: (cell type enhanced, 1.2 nCPM)
- ENSG00000267360: (cell type enhanced, 17.0 nCPM)
- ENSG00000279983: (cell type enhanced, 7.7 nCPM)
- ENSG00000285304: (cell type enhanced, 1.2 nCPM)
- ENSG00000286185: (cell type enhanced, 27.9 nCPM)
- ENSG00000288520: (cell type enhanced, 16.7 nCPM)
- ERCC6L: (cell type enhanced, 10.8 nCPM)
- ERFE: (group enriched, 25.8 nCPM)
- EVC: (cell type enhanced, 97.2 nCPM)
- EVC2: (cell type enhanced, 61.3 nCPM)
- EXOC3L4: (cell type enhanced, 24.1 nCPM)
- FAM110B: (cell type enhanced, 237.5 nCPM)
- FAM240C (family with sequence similarity 240 member C): (cell type enhanced, 9.5 nCPM)
- FBLN7: (cell type enhanced, 60.6 nCPM)
- FBN1: (cell type enhanced, 334.9 nCPM)
- FBXO32: (cell type enhanced, 462.0 nCPM)
- FGF8: (cell type enhanced, 1.2 nCPM)
- FGFR4: (cell type enhanced, 106.9 nCPM)
- FLG2: (cell type enhanced, 2.4 nCPM)
- FOXF2: (group enriched, 13.9 nCPM)
- FOXP2: (cell type enhanced, 538.8 nCPM)
- FPGT-TNNI3K: (cell type enhanced, 1.4 nCPM)
- FRMPD3: (cell type enhanced, 19.0 nCPM)
- FZD10: (cell type enhanced, 10.8 nCPM)
- GALNT15: (cell type enhanced, 112.1 nCPM)
- GAS1: (cell type enhanced, 56.1 nCPM)
- GBP7: (cell type enhanced, 2.4 nCPM)
- GFRA1: (cell type enhanced, 70.0 nCPM)
- GGT5: (cell type enhanced, 40.3 nCPM)
- GLI2: (cell type enhanced, 114.9 nCPM)
- GNA14 (G protein subunit alpha 14): (cell type enhanced, 269.5 nCPM)
- GPC6: (cell type enhanced, 988.5 nCPM)
- GPSM2: (cell type enhanced, 175.4 nCPM)
- GRIK4: (cell type enhanced, 104.9 nCPM)
- GXYLT2: (cell type enhanced, 203.1 nCPM)
- HEYL: (cell type enhanced, 71.8 nCPM)
- HMCN2: (group enriched, 810.8 nCPM)
- HOXC11: (cell type enhanced, 2.6 nCPM)
- HOXC12: (cell type enhanced, 1.3 nCPM)
- HS3ST5: (cell type enhanced, 389.6 nCPM)
- HS6ST2: (cell type enhanced, 112.4 nCPM)
- HTR4: (cell type enhanced, 91.5 nCPM)
- HTRA3: (cell type enhanced, 92.9 nCPM)
- HYKK: (cell type enhanced, 68.5 nCPM)
- IGDCC4: (cell type enhanced, 40.2 nCPM)
- IGFBP5: (cell type enhanced, 1198.9 nCPM)
- IL26: (cell type enhanced, 21.8 nCPM)
- INHBB: (cell type enhanced, 29.8 nCPM)
- IP6K3: (group enriched, 57.6 nCPM)
- ITGBL1: (cell type enhanced, 229.5 nCPM)
- JPH2: (cell type enhanced, 93.1 nCPM)
- JSRP1: (group enriched, 112.6 nCPM)
- KANK2: (cell type enhanced, 121.4 nCPM)
- KCNN3: (cell type enhanced, 186.6 nCPM)
- KCNQ5: (cell type enhanced, 503.5 nCPM)
- KCNS3: (cell type enhanced, 57.5 nCPM)
- KIAA0408: (cell type enhanced, 17.7 nCPM)
- KLF2: (cell type enhanced, 395.2 nCPM)
- KLHL13: (cell type enhanced, 181.3 nCPM)
- KLHL30: (group enriched, 12.3 nCPM)
- KREMEN1: (cell type enhanced, 225.6 nCPM)
- LAMA2: (cell type enhanced, 3009.5 nCPM)
- LDLRAD3 (low density lipoprotein receptor class A domain containing 3): (cell type enhanced, 280.1 nCPM)
- LRRN4CL: (cell type enhanced, 22.9 nCPM)
- MAP1LC3C (microtubule associated protein 1 light chain 3 gamma): (cell type enhanced, 1.2 nCPM)
- MBD3L3: (cell type enhanced, 2.3 nCPM)
- MDFIC: (cell type enhanced, 304.8 nCPM)
- MEGF10 (multiple EGF like domains 10): (cell type enhanced, 365.0 nCPM)
- MRAP2: (cell type enhanced, 48.4 nCPM)
- MSC: (cell type enhanced, 35.6 nCPM)
- MT1M: (cell type enhanced, 590.6 nCPM)
- MUSK: (cell type enhanced, 617.9 nCPM)
- MYBPHL (myosin binding protein H like): (cell type enhanced, 9.0 nCPM)
- MYF5: (cell type enriched, 176.3 nCPM)
- MYH4: (group enriched, 8.2 nCPM)
- MYO18B: (group enriched, 414.9 nCPM)
- MYOD1: (group enriched, 40.3 nCPM)
- NAV1: (cell type enhanced, 506.9 nCPM)
- NAV2: (cell type enhanced, 856.3 nCPM)
- NIPAL4: (cell type enhanced, 13.3 nCPM)
- NNMT: (cell type enhanced, 1317.3 nCPM)
- NOTCH3 (notch receptor 3): (cell type enhanced, 145.8 nCPM)
- NPIPA6: (cell type enhanced, 3.3 nCPM)
- NPTX2: (group enriched, 223.7 nCPM)
- OLFML2A: (cell type enhanced, 22.8 nCPM)
- OLFML2B: (cell type enhanced, 175.4 nCPM)
- OPN5: (group enriched, 30.8 nCPM)
- OR4M2-OT1: (cell type enhanced, 2.3 nCPM)
- P2RX6: (cell type enhanced, 31.1 nCPM)
- PABPC5: (cell type enhanced, 16.2 nCPM)
- PAX7: (cell type enriched, 927.7 nCPM)
- PCDHA7: (cell type enriched, 1.2 nCPM)
- PCDHAC2: (cell type enhanced, 1.2 nCPM)
- PCDHB12: (cell type enhanced, 4.0 nCPM)
- PDE7B: (cell type enhanced, 630.7 nCPM)
- PDLIM3 (PDZ and LIM domain 3): (cell type enhanced, 433.9 nCPM)
- PHEX: (cell type enhanced, 95.6 nCPM)
- PITX2: (cell type enhanced, 54.2 nCPM)
- PITX3: (cell type enhanced, 13.5 nCPM)
- PKNOX2: (cell type enhanced, 175.2 nCPM)
- PLEKHO2: (cell type enhanced, 1.2 nCPM)
- PLOD1: (cell type enhanced, 80.2 nCPM)
- PMP22: (cell type enhanced, 291.5 nCPM)
- PNMT (phenylethanolamine N-methyltransferase): (cell type enhanced, 66.1 nCPM)
- PON2 (paraoxonase 2): (cell type enhanced, 351.9 nCPM)
- POPDC1: (cell type enhanced, 22.1 nCPM)
- POPDC3: (cell type enhanced, 33.5 nCPM)
- POU4F1: (cell type enhanced, 10.4 nCPM)
- PPP1R14C: (cell type enhanced, 112.0 nCPM)
- PROB1: (cell type enhanced, 6.3 nCPM)
- PROX1: (cell type enhanced, 182.1 nCPM)
- PTGFR: (cell type enhanced, 53.1 nCPM)
- PXDN: (cell type enhanced, 264.3 nCPM)
- RAPSN: (cell type enhanced, 66.6 nCPM)
- RASD1: (cell type enhanced, 253.0 nCPM)
- RASL10A: (cell type enhanced, 22.5 nCPM)
- RASSF4: (cell type enhanced, 200.0 nCPM)
- RET: (cell type enhanced, 24.1 nCPM)
- RGMA: (cell type enhanced, 66.7 nCPM)
- RHOJ: (cell type enhanced, 111.7 nCPM)
- RNF228: (cell type enhanced, 2.3 nCPM)
- RTL1: (cell type enhanced, 79.6 nCPM)
- RXRG: (cell type enhanced, 60.2 nCPM)
- RYR3: (cell type enhanced, 682.8 nCPM)
- S1PR3: (cell type enhanced, 28.8 nCPM)
- SACS (sacsin molecular chaperone): (cell type enhanced, 148.2 nCPM)
- SCARA5: (cell type enhanced, 91.6 nCPM)
- SCN5A: (cell type enhanced, 20.0 nCPM)
- SFRP4: (cell type enhanced, 84.3 nCPM)
- SHOX: (cell type enhanced, 5.0 nCPM)
- SIX1: (cell type enhanced, 104.2 nCPM)
- SLC27A6: (cell type enhanced, 84.3 nCPM)
- SLC43A3: (cell type enhanced, 6.3 nCPM)
- SLC47A1 (solute carrier family 47 member 1): (cell type enhanced, 156.2 nCPM)
- SNAI2: (cell type enhanced, 43.9 nCPM)
- SNED1: (cell type enhanced, 1061.7 nCPM)
- SOX11: (cell type enhanced, 4.7 nCPM)
- SPARCL1: (cell type enhanced, 1210.2 nCPM)
- SPIN2A: (cell type enhanced, 2.4 nCPM)
- SPRY1: (cell type enhanced, 327.9 nCPM)
- SRPX2: (cell type enhanced, 110.0 nCPM)
- SSC5D: (cell type enhanced, 20.8 nCPM)
- ST8SIA1: (cell type enhanced, 267.0 nCPM)
- STUM: (cell type enhanced, 91.8 nCPM)
- TACR3: (cell type enhanced, 80.8 nCPM)
- TBCEL-TECTA: (cell type enhanced, 2.7 nCPM)
- TBL1Y (transducin beta like 1 Y-linked): (cell type enhanced, 35.1 nCPM)
- TBX15: (cell type enhanced, 67.4 nCPM)
- TENM4: (cell type enhanced, 347.3 nCPM)
- TFPI: (cell type enhanced, 516.6 nCPM)
- TGFBI: (cell type enhanced, 181.6 nCPM)
- TGFBR3: (cell type enhanced, 575.1 nCPM)
- THPO: (cell type enhanced, 3.6 nCPM)
- THSD1: (cell type enhanced, 21.7 nCPM)
- TLN2: (cell type enhanced, 715.8 nCPM)
- TMEM169: (cell type enhanced, 17.4 nCPM)
- TMEM233: (group enriched, 113.3 nCPM)
- TMEM255A: (cell type enhanced, 15.7 nCPM)
- TMEM278: (cell type enhanced, 1.3 nCPM)
- TMEM42: (cell type enhanced, 1.2 nCPM)
- TMTC1: (cell type enhanced, 428.3 nCPM)
- TOGARAM2: (cell type enhanced, 155.5 nCPM)
- TRHDE: (cell type enhanced, 476.6 nCPM)
- TRIM55: (cell type enhanced, 61.0 nCPM)
- TRPA1: (cell type enhanced, 53.6 nCPM)
- TRPV1: (cell type enhanced, 21.8 nCPM)
- TSHZ3: (cell type enhanced, 177.7 nCPM)
- TTC24: (cell type enhanced, 3.3 nCPM)
- TUBA8: (cell type enhanced, 9.7 nCPM)
- TUBB2B (tubulin beta 2B class IIb): (cell type enhanced, 110.6 nCPM)
- USP6: (cell type enhanced, 14.5 nCPM)
- UTS2R: (cell type enhanced, 5.1 nCPM)
- VGLL3: (cell type enhanced, 127.7 nCPM)
- VIT: (cell type enhanced, 221.6 nCPM)
- VSTM4: (cell type enhanced, 73.1 nCPM)
- ZC3H10: (cell type enhanced, 1.2 nCPM)
- ZFHX4: (cell type enhanced, 180.5 nCPM)
- ZIC1 (Zic family zinc finger 1): (cell type enhanced, 80.3 nCPM)
- ZIC4: (cell type enhanced, 8.5 nCPM)
- ZNF556: (cell type enhanced, 13.8 nCPM)
- ZNF564: (cell type enhanced, 2.3 nCPM)
- ZNF660: (cell type enhanced, 1.2 nCPM)
- ZNF70: (cell type enhanced, 15.8 nCPM)
